USP38
Homo sapiens, miEAA, NPInter mature

microRNAs (24):
- hsa-miR-1183
- hsa-miR-1256
- hsa-miR-1278
- hsa-miR-145-3p
- hsa-miR-146a-3p
- hsa-miR-146b-3p
- hsa-miR-221-3p
- hsa-miR-302c-3p
- hsa-miR-3119
- hsa-miR-3128
- hsa-miR-3143
- hsa-miR-3190-5p
- hsa-miR-4280
- hsa-miR-5195-3p
- hsa-miR-526b-3p
- hsa-miR-543
- hsa-miR-548b-3p
- hsa-miR-548t-5p
- hsa-miR-568
- hsa-miR-582-3p
- hsa-miR-627-5p
- hsa-miR-665
- hsa-miR-888-3p
- hsa-miR-943
